# protein methyltransferase activity

Organism: Escherichia coli K-12
Source: Gene Ontology annotations
Aspect: molecular function
Evidence codes: IBA biological aspect of ancestor; IDA direct assay; IEA electronic annotation; IMP mutant phenotype

Catalysis of the transfer of a methyl group (CH3-) to a protein.

Genes annotated directly (4):
- cheR (chemotaxis protein methyltransferase): enables, IMP PMID:365357; IMP PMID:6782079; IBA
- prmA (ribosomal protein L11 methyltransferase): enables, IEA
- prmB (ribosomal protein L3 N(5)-glutamine methyltransferase): enables, IDA PMID:11847124; IEA
- prmC (protein-(glutamine-N(5)) methyltransferase): enables, IDA PMID:11805295; IEA

Further genes annotated to more specific terms (3):
ada, ogt, pcm

Identifier: GO:0008276
Synonyms: protein methylase activity
Parent terms: is a methyltransferase activity; is a catalytic activity, acting on a protein
Child terms with annotated genes: methylated-DNA-[protein]-cysteine S-methyltransferase activity (2); protein-lysine N-methyltransferase activity (1); protein-glutamine N-methyltransferase activity (2); protein carboxyl O-methyltransferase activity (2); N-terminal protein N-methyltransferase activity (1)
